Adenoameloblastoma
Homo sapiens, Enrichr library Rare Diseases GeneRIF ARCHS4 Predictions

Set type: genes associated with a disease
Resource: https://www.ncbi.nlm.nih.gov/gene/about-generif

Genes (200):
ADAMTS9, ADGRA3, ADGRL2, AFAP1, AFDN, AFF4, ALPK2, AMOTL1, ANKRD50, APBB2, APP, ARHGAP12, ARHGAP21, ARHGAP29, ARHGAP42, ARHGAP5, ARHGEF12, BMPER, BPNT2, CALD1, CALU, CAMSAP2, CANX, CASK, CCN2,
CDC42BPB, CDC50A, CDH11, CDH2, CEP170, CGNL1, CLIC4, CLTC, CNN3, COL13A1, COL4A5, COL5A2, CRIM1, CTNNA1, CTNNB1, CTNND1, CTTNBP2NL, DDR2, DENND5B, DLG1, DNAJC10, DNMBP, DOCK1, DPY19L4, DPYSL3,
DSG2, DST, DSTN, DYNC1H1, DYNC1LI2, EIF4G2, ENAH, EXOC6B, FAT1, FBN2, FERMT2, FNBP1L, FNDC3B, FRAS1, FRS2, FSTL1, FZD4, FZD6, FZD7, G3BP2, GATA6, GNG12, GOLGA4, GPX8, HAS2,
HEG1, HMGA2, HS2ST1, HYCC1, IL17RD, IL6ST, IPO7, IRS1, ITGAV, ITGB1, ITSN1, JCAD, KIF5B, KIRREL1, KTN1, LAMB1, LAMC1, LGR4, LIFR, LMTK2, LPP, LRIG3, LRP6, MAGI1, MAP4,
MCC, MPDZ, MPZL1, MYH10, MYO1B, MYOCD, NAV2, NCKAP1, NEO1, NF1, NRP2, NUAK1, NXN, P3H2, PALLD, PANK3, PARVA, PCDH10, PCDH7, PHLDB2, PIK3C2A, PITX2, PLK2, PLOD2, PLXNA2,
PPFIBP1, PPP1R9A, PRKCI, PRSS23, PTK2, PTPN11, PTPN13, PTPN14, PTPN21, PTPRD, PTPRG, PTPRK, PXDN, QSER1, RAI14, RAPH1, RASAL2, RASSF8, RBFOX2, RBMS2, RCN1, RDX, RHOBTB3, ROBO1, ROCK2,
RP11-611O2.3, RPL31P58, RRAS2, RYK, SAMD8, SASH1, SBF2, SC5D, SEPTIN10, SEPTIN11, SGCB, SH3BP4, SH3D19, SLC38A2, SMAD2, SMAD5, SMAD6, SMARCA1, SNTB2, SNX18P26, SPIN1, SPRED1, SPRY4, SPTBN1, TANC1,
TANC2, TAOK1, TEAD1, TENM3, TFAP2B, TGFB2, TJP1, TM9SF3, TMEM245, TMTC3, TNFAIP1, TNPO1, TRIO, TTC3, TWF1, UACA, UBE2H, WDFY3, WWC2, YAP1, YES1, YWHAZ, ZFYVE9, ZNF704, ZYG11B
